GO term: regulation of tube size
Species: Mus musculus
Database: Gene Ontology annotations
Description: Ensuring that a tube is of the correct length and diameter. Tube size must be maintained not only during tube formation, but also throughout development and in some physiological processes.
Identifier: GO:0035150
Parent terms: is a regulation of anatomical structure size
Child terms with annotated genes: regulation of tube diameter (208)
Aspect: biological process
Evidence codes: IMP mutant phenotype

Genes annotated directly (1):
- Wnt9b (WNT family member 9B): acts upstream of or within, IMP PMID:19543268

Further genes annotated to more specific terms (208):
Abcc1, Abcc9, Abl1, Ace, Acta2, Adcy6, Adcyap1, Add3, Adm, Adora1, Adora2a, Adora2b, Adra1a, Adra1b, Adra1d, Adra2a, Adra2b, Adra2c, Adrb1, Adrb2, Adrb3, Agt, Agtr1a, Agtr1b, Agtr2,
Ahr, Akt1, Alox5, Apln, Apoe, Arhgap42, Asic2, Atg5, Atp1a2, Atp2b1, Avp, Avpr1a, Avpr1b, Avpr2, Bbs2, Bdkrb2, Bloc1s6, Bmpr2, C3, Cacna1c, Cacna1g, Calca, Calhm5, Casr, Cav1,
Cbs, Cd38, Cftr, Chga, Chrm3, Comp, Cps1, Cx3cl1, Cyp2j5, Cysltr1, Dbh, Dock4, Dock5, Drd1, Drd5, Dusp5, Ece1, Edn1, Edn2, Edn3, Ednra, Ednrb, Egfr, Esr2, Ext1,
Ext2, F2r, F2rl1, Faah, Fam3a, Fbn1, Fga, Fgb, Fgg, Foxc1, Foxc2, G6pdx, Gch1, Gclc, Gclm, Gja1, Gja5, Gper1, Gpx1, Grip2, Grk2, Gucy1a1, Hif1a, Hmgcr, Hrh1,
Hrh2, Htr1a, Htr1b, Htr1d, Htr2a, Htr2b, Htr2c, Htr7, Icam1, Ins1, Ins2, Irag1, Itga1, Itga4, Itga9, Itgb1, Itgb1bp1, Kat2b, Kcna5, Kcnj8, Kcnma1, Kcnmb1, Kdr, Klf2, Klk1b1,
Kng1, Kng2, Lep, Manf, Map2k1, Mas1, Mgll, Mkks, Mmp2, Mrgprd, Mtnr1b, Myl9, Mylk, Nos1, Nos3, Npr3, Npy1r, Oxgr1, Oxtr, P2rx1, P2rx4, P2ry1, P2ry2, Pde5a, Pdgfb,
Pecam1, Per2, Pla2g6, Plekha7, Plod3, Ppard, Prkg1, Ptger2, Ptger3, Ptgir, Ptgs1, Ptgs2, Ptk2, Ptpn11, Ptprm, Rap1gds1, Rbfox2, Ren1, Ren2, Rgs2, Rhoa, Rock1, Rock2, S100a1, Scarb1,
Scnn1b, Scpep1, Serpinf2, Shc1, Sirt1, Slc6a4, Slc8a1, Smad6, Smpd3, Smtnl1, Snta1, Sod1, Sod2, Sod3, Src, Stub1, Svep1, Tacr1, Tbxa2r, Tbxas1, Tgfbr3, Tnf, Trpa1, Trpm4, Trpv1,
Ucn, Uts2, Uts2b, Uts2r, Vegfa, Vstm4, Wdr35, Zdhhc21
